# SBC-1

Organism: Homo sapiens
Source: Harmonizome dataset COSMIC Cell Line Gene CNV Profiles
Set type: cell line
Association: gene-cell line associations by copy number variation of gene across cell lines
Measurement: copy number variation by microarray

Human small cell lung cancer cell line. (BRENDA Tissue and Enzyme Source Ontology, BTO_0005442)

Low copy number (12):
ESRG, PAPSS2, RNLS, ATAD1, CFL1P1, KLLN, PTEN, CDKAL1, EPHA3, SIGLEC14, HCG4B, CES1P1
